Transcription factor: TFAP4 (transcription factor AP-4) (part 5 of 7)
Species: Homo sapiens
Database: UniBind robust binding sites
Method: ChIP-seq peaks with a well-placed motif match, within 1000 bases of a transcription start site; from most of the collection's experiments

Genes with a site, most supported first, continued:
DUOX1, DUOXA1, AC051619.6, AC051619.11, ENSG00000235390, ENSG00000259433, GATM, AC025580.3, AFG2B, COXFA4L3, SLC30A4, ENSG00000179362, SQOR, SLC12A1, MYEF2, CTXN2, FBN1, FBN1-DT, MIR4713HG, GLDN, AC020891.1, SCG3, LEO1, AC023906.2, ENSG00000259709,
GNB5, ENSG00000259577, MYO5C, MYO5A, ARPP19, ENSG00000287500, WDR72, ENSG00000280362, UNC13C, MNS1, ZNF280D, ENSG00000260870, GCOM1, MYZAP, ALDH1A2, AC084781.1, ENSG00000278513, CCNB2, MYO1E, FAM81A, GTF2A2, BNIP2, ENSG00000259238, ENSG00000273721, RORA,
AC009560.1, ENSG00000286457, ENSG00000259675, C2CD4B, ENSG00000291297, TLN2, TPM1, ENSG00000259498, RAB8B, CA12, ENSG00000259459, HERC1, DAPK2, SNX22, AC100830.2, AC100830.3, OAZ2, AC069368.2, ANKDD1A, AC103691.1, MTFMT, AC013553.3, CILP, SNORA24B, HACD3,
AC011939.2, DIS3L, DIS3L-AS1, TIPIN, ZWILCH, RPL4, LINC01169, AC013564.1, SMAD3, C15orf61, IQCH-AS1, MAP2K5, MAP2K5-DT, SKOR1, PIAS1, FEM1B, ENSG00000260657, ANP32A, SPESP1, SPESP1-NOX5, GLCE, PAQR5, PAQR5-DT, KIF23, KIF23-AS1,
RPLP1, AC026583.1, LARP6, MYO9A, SENP8, GRAMD2A, CELF6, ENSG00000273025, AC079322.1, LINC02259, BBS4, HIGD2B, ADPGK, ADPGK-AS1, HCN4, LOXL1, LOXL1-AS1, STOML1, PML, AC023300.1, ENSG00000277718, SEMA7A, ARID3B, ENSG00000275527, AC100835.1,
CLK3, CYP1A1, SCAMP2, MPI, RPP25, COMMD4, NEIL1, ENSG00000275645, ENSG00000246877, LOC101929408, FBXO22, TMEM266, SCAPER, AC090181.2, TSPAN3, LINGO1-AS2, ENSG00000290664, ENSG00000290666, CIB2, AC090260.1, IREB2, ENSG00000261303, LOC646938, MORF4L1, TMED3,
MINAR1, RPS12P25, MTHFS, AC015871.7, BCL2A1, MESD, IL16, STARD5, LOC105370921, ENSG00000284709, ENSG00000259692, MEX3B, EFL1, SAXO2, WHAMM, HOMER2, BTBD1, MIR4515, SH3GL3, UBE2Q2P1, LINC00933, ENSG00000254779, LOC105370947, NMB, SEC11A,
ZNF592, ENSG00000286505, ENSG00000259270, ENSG00000259375, ENSG00000259416, KLHL25, NTRK3, MFGE8, ENSG00000260123, ENSG00000279708, MIR9-3HG, AC133637.2, MIR9-3, RHCG, AC013391.2, TICRR, ENSG00000259615, KIF7, MESP1, MESP2, AP3S2, ARPIN, ARPIN-AP3S2, ZNF710, SEMA4B,
TTLL13, ENSG00000261147, NGRN, ENSG00000275674, CRTC3, LOC105370969, FURIN, MAN2A2, VPS33B, VPS33B-DT, AC068831.6, ENSG00000284946, SLCO3A1, ST8SIA2, C15orf32, LOC104613533, AC106028.3, AC106028.2, AC106028.4, ENSG00000272888, ENSG00000288872, ENSG00000259702, ENSG00000280048, NR2F2-AS1, NR2F2,
MIR1469, SCDAL, ENSG00000259275, ENSG00000250825, ENSG00000251209, IGF1R, ENSG00000259424, AC118658.1, LUNAR1, SYNM, ENSG00000259475, TTC23, LRRC28, HSP90B2P, LYSMD4, ADAMTS17, SPATA41, LINS1, ASB7, ALDH1A3-AS1, AC019254.2, AC019254.1, SNRPA1, SNRPA1-DT, TM2D3,
ENSG00000289028, DDX11L10, ENSG00000226942, POLR3K, SNRNP25, RHBDF1, HBM, HBA1, LUC7L, ENSG00000286901, ARHGDIG, AXIN1, MRPL28, NME4, DECR2, ENSG00000230428, RAB11FIP3, CAPN15, PRR35, JMJD8, WDR24, Z92544.2, ENSG00000279255, MSLN, MSLNL,
RPUSD1, CHTF18, GNG13, LMF1, ENSG00000260991, TPSP2, UBE2I, TSR3, GNPTG, UNKL, PERCC1, CLCN7, ENSG00000280327, CRAMP1, IFT140, ENSG00000278987, AL031710.2, MRPS34, EME2, MEIOB, MSRB1, NDUFB10, RPS2, ENSG00000255198, ENSG00000255513,
SNORA78, NOXO1, NHERF2, NTHL1, TSC2, MIR1225, PKD1-AS1, PKD1, MIR3180-5, PGP, ABCA3, ABCA17P, TEDC2-AS1, TBC1D24, AC106820.4, ENSG00000279520, MIR3178, ENSG00000260565, KCTD5, ENSG00000279901, PRSS27, ELOB, AC092117.1, EIF1P4, ENSG00000289222,
PAQR4, PKMYT1, MMP25, LOC124900372, RNU1-22P, AC108134.3, ZNF205, ZNF200, MEFV, LINC00921, ENSG00000290183, ZNF174, ZSCAN32, ZNF597, SLX4, LINC01569, ENSG00000288935, GLIS2, PAM16, CORO7-PAM16, CORO7, DNAJA3, ENSG00000275515, HMOX2, NMRAL1,
UBALD1, MGRN1, NUDT16L1, ZNF500, PPL, ALG1, NAGPA, AC007223.1, ENSG00000260289, METTL22, HAPSTR1, ATF7IP2, EMP2, AC007220.1, LITAF, SNN, TXNDC11, ENSG00000262420, RSL1D1, ENSG00000263307, SNX29, NPIPB2, ENSG00000241932, LINC02186, MIR193BHG,
PARN, BFAR, NOMO1, PKD1P3, AC138932.2, MIR3180-1, ENSG00000290391, AC138932.5, NTAN1, RRN3, ENSG00000260735, PKD1P6, AC126763.1, MIR3180-4, NDE1, MARF1, MIR484, AF001548.2, CEP20, ABCC1, NOMO3, PKD1P5, AC126755.3, MIR3180-3, ENSG00000290383,
NOMO2, ARL6IP1, ENSG00000260342, SMG1, ENSG00000260352, TMC7, ITPRIPL2, ENSG00000261427, AC130456.4, TMC5-AS1, KNOP1, GPRC5B, GP2, THUMPD1, LYRM1, DCUN1D3, LOC107984888, LDAF1, ANKS4B, LOC105371123, CRYM, ABCA15P, ENSG00000258186, METTL9, OTOA,
PDZD9, MOSMO, AC092119.3, VWA3A, LOC105371129, SDR42E2, SMG1P1, RRN3P3, ENSG00000291060, SCNN1B, CCNYL7, CHP2, PRKCB, CACNG3, RBBP6, LINC01567, TNRC6A, SLC5A11, ARHGAP17, ENSG00000260714, IL4R, AC106739.1, IL21R, TPRKBP2, XPO6,
SBK1, LOC124903670, SULT1A2, SULT1A1, ENSG00000288656, ENSG00000289755, ENSG00000289756, ATXN2L, AC145285.3, AC133550.2, AC133550.3, ATP2A1, ATP2A1-AS1, NFATC2IP, LAT, ENSG00000198106, ENSG00000289029, ENSG00000205534, ENSG00000279583, SLC7A5P1, ENSG00000288632, QPRT, AC009133.4, MAZ, SEZ6L2,
ASPHD1, KCTD13, ENSG00000247735, TAOK2, HIRIP3, INO80E, TLCD3B, LOC112694756, ALDOA, AC093512.1, AC012645.4, CORO1A, ENSG00000261416, SMG1P5, ENSG00000273724, CD2BP2, ENSG00000260219, ZNF48, SEPHS2, ZNF785, AC093249.2, ZNF689, ENSG00000289491, PRR14, FBRS,
ENSG00000260899, TMEM265, PHKG2, RNF40, CFAP119, FBXL19-AS1, ENSG00000261487, SETD1A, AC135048.3, AC135050.4, BCKDK, FUS, PYCARD, PYCARD-AS1, COX6A2, AC026471.5, AC026471.3, RUSF1, RUSF1-DT, AC074050.2, CLUHP3, KRABD5, ENSG00000259874, ENSG00000280376, MYLK3,
GPT2, DNAJA2, DNAJA2-DT, ENSG00000261369, PHKB, ITFG1, CBLN1, SYNAGE, AC027348.1, ACTG1P16, TENT4B, ADCY7, BRD7, AC007493.2, ENSG00000205414, SNX20, LOC107984901, TOX3, AKTIP, AC007496.1, AC106742.1, LPCAT2, CAPNS2, AMFR, BBS2,
MT4, MT3, MT2A, ENSG00000260549, ENSG00000291105, MT1E, MT1A, ENSG00000205361, ENSG00000291095, MT1G, MT1X, ENSG00000259827, HERPUD1, ARL2BP, CCL17, CIAPIN1, COQ9, POLR2C, CCDC102A, ADGRG5, DRC7, MMP15, CSNK2A2, AC009107.1, CFAP263,
SETD6, ENSG00000289004, CDH11, CDH5, ENSG00000246898, TK2, AC010542.4, CKLF, CKLF-CMTM1, AC018557.3, RRAD, CBFB, B3GNT9, FBXL8, MATCAP1, E2F4, ELMO3, FBXL9P, TMEM208, LRRC36, KCTD19, RNU1-123P, HSD11B2, AC009061.1, CTCF,
LOC100505942, CARMIL2, ACD, PARD6A, NRN1L, SLC12A4, DPEP2, ESRP2, PLA2G15, SLC7A6OS, PRMT7, RNU4-30P, SMPD3, AC099521.3, CDH3, CDH3-AS1, HAS3, SNTB2, PDF, NIP7, COG8, TMED6, ENSG00000259900, LOC100420066, NFAT5,
MIR1538, NQO1, NQO1-DT, WWP2, PDXDC2P-NPIPB14P, PDXDC2P, ENSG00000290709, EXOSC6, DDX19A, DDX19A-DT, ST3GAL2, COG4, IL34, ENSG00000260156, CMTR2, LOC102723786, CALB2, DHX38, TXNL4B, AC009075.1, ENSG00000279591, ZFHX3, ENSG00000261227, AC009120.5, AC009053.2,
PDPR2P, ZFP1, TMEM170A, ENSG00000261717, AC009163.6, CHST5, TMEM231, AC025287.2, GABARAPL2, KARS1, ENSG00000166848, ENSG00000261424, AC009139.1, ADAMTS18, AC025284.1, NUDT7, ENSG00000260479, ENSG00000279378, LINC01229, MAFTRR, LINC01227, CDYL2, CMC2, CENPN, ENSG00000286221,
ATMIN, ENSG00000260213, GCSH, ENSG00000260643, ENSG00000284512, PKD1L2, BCO1, ENSG00000279681, ENSG00000197943, SDR42E1, MPHOSPH6, ENSG00000261029, HSBP1, CDH13-AS2, ENSG00000288849, RNA5SP432, AC040169.4, SLC38A8, AC010551.3, ATP2C2, MEAK7, USP10, AC025280.1, AC025280.2, KIAA0513,
ENSG00000289551, LINC02139, GINS2, AC018695.6, AC018695.9, CLMB, MTHFSD, FLJ30679, AC009108.2, AC136285.3, AC136285.2, ENSG00000280419, FBXO31, MAP1LC3B, ZCCHC14, ZCCHC14-DT, JPH3, LOC124903750, MIR6775, SLC7A5, ENSG00000260443, ENSG00000260420, MIR5189, ZC3H18, ENSG00000289151,
SNAI3, CTU2, APRT, PABPN1L, LOC101927793, CBFA2T3, ACSF3, CDH15, SLC22A31, AC092120.1, ENSG00000197912, RPL13, CPNE7, VPS9D1-AS1, TCF25, MC1R, TUBB3, AC092143.2, CENPBD1P, AFG3L1P, PRDM7, RPH3AL, ENSG00000262294, LIAT1, LOC105371430,
VPS53, TLCD3A, NXN, ABR, YWHAE, CRK, INPP5K, PITPNA-AS1, RILP, PRPF8, AC130343.2, TLCD2, WDR81, MIR22HG, RPA1, SMYD4, AC099684.3, ENSG00000279340, AC090617.1, METTL16, PAFAH1B1, ASPA, SPATA22, P2RX5, P2RX5-TAX1BP3,
NCBP3, P2RX1, ATP2A3, ZZEF1, CYB5D2, ENSG00000261868, SPNS2, ENSG00000229782, SMTNL2, AC091153.2, ZMYND15, CXCL16, TM4SF5, PSMB6, PLD2, MINK1, C17orf107, CAMTA2, AC004771.3, SLC52A1, ZFP3, ZFP3-DT, SCIMP, AC087500.2, NUP88,
RPAIN, DHX33, ENSG00000262099, NLRP1, WSCD1, TXNDC17, KIAA0753, LOC122526780, MED31, C17orf100, ENSG00000215067, RNASEK, BCL6B, SLC16A13, DVL2, ELP5, CTDNEP1, SLC2A4, AC003688.2, YBX2, EIF5A, NEURL4, KCTD11, TNK1, PLSCR3,
TMEM102, AC113189.1, CHRNB1, ZBTB4, TNFSF12, TNFSF12-TNFSF13, ENSG00000277957, EIF4A1, SNORA48, ENSG00000264772, FXR2, ATP1B2, WRAP53, CYB5D1, ENSG00000280046, TRAPPC1, ENSG00000214999, ENSG00000288993, PER1, ENSG00000263620, SNORD118, TMEM107, ENSG00000266824, MIR4521, CTC1,
RANGRF, SLC25A35, RPL26, ENSG00000263809, ENSG00000288750, NDEL1, MFSD6L, PIK3R5, PIK3R5-DT, AC005291.2, SCO1, ADPRM, ENSG00000279542, SHISA6, ENSG00000279567, TVP23C, TVP23C-CDRT4, ZNF286A, ENSG00000255104, ENSG00000227790, ENSG00000290377, ADORA2B, NCOR1, CENPV, UBB,
ENSG00000239203, LRRC75A, ENSG00000290698, LINC02090, NT5M, RASD1, PEMT, AC020558.1, RAI1, SREBF1, GID4, ATPAF2, ALKBH5, FLII, SMCR8, TOP3A, ENSG00000154874, ENSG00000291090, TVP23B, SACK1G, ENSG00000262074, LOC102724624, EPN2, MAPK7, ENSG00000262681,
ALDH3A1, ULK2, AC015726.2, CCDC144CP, AC068418.1, LINC02002, LOC105371597, AC132825.2, MTND1P15, KSR1, NOS2, TNFAIP1, POLDIP2, VMA12, ENSG00000258924, SARM1, UNC119, PIGS, RSKR, AC005726.1, SUPT6H, SDF2, PROCA1, AC010761.4, FLOT2,
AC024267.6, DHRS13, PHF12, PIPOX, ENSG00000263709, NUFIP2, RNU6-1034P, ENSG00000264031, TP53I13, ENSG00000290082, CORO6, AC104564.2, AC023389.1, EFCAB5, SLC6A4, ENSG00000264538, ENSG00000290928, UTP6, SUZ12, ENSG00000277511, LNCMB1, ENSG00000287506, CDK5R1, TMEM98, SPACA3,
ENSG00000266535, ENSG00000263435, LIG3, AC004223.2, RAD51D, NLE1, SLFN11, ENSG00000267312, ENSG00000267321, PEX12, MMP28, TAF15, AC015849.2, ENSG00000275688, CCL15, CCL3-AS1, LOC101927369, AC243829.1, LOC105371749, ZNHIT3, PIGW, MYO19, GGNBP2, DHRS11, ACACA,
AC243654.3, SYNRG, AC243585.2, NPEPPSP1, ARHGAP23, SRCIN1, EPOP, MIR4734, AC006449.6, MLLT6, MIR4726, CISD3, LOC100287808, PCGF2, PSMB3, PIP4K2B, CWC25, MIR4727, RPL23, SNORA21, LRRC37A11P, ENSG00000266013, FBXL20, AC005288.1, MED1,
CDK12, PPP1R1B, PNMT, MIEN1, CSF3, ENSG00000265799, MIR6884, NR1D1, CASC3, IGFBP4, LOC105371773, SMARCE1, AC073508.3, KRT10-AS1, ENSG00000248807, TBC1D3P7, KRT19, GAST, KLHL11, HSPB9, KCNH4, STAT5B, AC099811.5, HSD17B1-AS1, TUBG1,
RETREG3, AC100793.2, EZH1, VPS25, WNK4, BECN1, PSME3, MIR6781, AOC3, TMEM106A, LOC124904138, ARL4D, MPP2, ENSG00000261514, LSM12, G6PC3, HROB, TMUB2, ASB16-AS1, ATXN7L3, UBTF, AC003102.1, ENSG00000288877, RUNDC3A, RNU6-453P,
SLC25A39, LOC124904009, FAM171A2, ITGA2B, GPATCH8, ADAM11, GJC1, EFTUD2, DNAAF19, KIF18B, ENSG00000267334, MIR6784, ACBD4, MAP3K14, ENSG00000267446, ARHGAP27, PLEKHM1, ENSG00000291175, MAPT, CR936218.1, KANSL1, KANSL1-AS1, WNT9B, GOSR2, ENSG00000261886,
ENSG00000262633, MIR5089, RPRML, ENSG00000291209, ITGB3, ENSG00000259753, EFCAB13, AC040934.1, ENSG00000228782, ENSG00000291120, NPEPPS, TBKBP1, TBX21, PNPO, ENSG00000234494, AC018521.2, CDK5RAP3, SKAP1, HOXB5, HOXB6, HOXB7, HOXB9, MIR196A1, HOXB13, TTLL6,
CALCOCO2, UBE2Z, ENSG00000248278, SNF8, ENSG00000289021, ENSG00000251461, RNU6-826P, PHOSPHO1, ZNF652, ZNF652-AS1, MIR6165, NXPH3, SPOP, SLC35B1, AC015795.1, FAM117A, KAT7, AC027801.1, DLX4, ITGA3, PICART1, PDK2, ENSG00000250282, PPP1R9B, H1-9P,
LRRC59, ENSG00000253102, AC021491.4, RSAD1, SPATA20, ANKRD40, AC005920.4, AC005823.2, ENSG00000263125, TOM1L1, AC007638.1, PCTP, C17orf67, MSI2, MRPS23, ENSG00000264914, ENSG00000279069, MPO, MIR142, TSPOAP1-AS1, SEPTIN4, LOC124904154, ENSG00000290039, RNVU1-34, PPM1E,
SMG8, GDPD1, YPEL2, DHX40, RNU6-450P, WFDC21P, CA4, CHCT1, PPM1D, AC005901.1, POLRMTP1, TLK2, MRC2, LOC107985020, AC080038.2, MARCHF10, MARCHF10-DT, MIR633, ENSG00000265262, ACE, DCAF7, ENSG00000288894, MAP3K3, LIMD2, ENSG00000279369,
STRADA, PSMC5, FTSJ3, SMARCD2, TCAM1P, CSHL1, GH1, CD79B, ENSG00000285947, TEX2, POLG2, SMURF2, ENSG00000265982, MIR6080, ENSG00000291117, LRRC37A3, AMZ2P1, GNA13, AXIN2, CEP112, ENSG00000264630, CACNG5, HELZ, ENSG00000266473, PITPNC1,
RPL17P41, C17orf58, KPNA2, LRRC37A16P, AC005332.4, ENSG00000290793, ARSG, SLC16A6, PRKAR1A, LINC01482, FAM20A, LINC01497, KCNJ16, SOX9, SOX9-AS1, SSTR2, ENSG00000264860, COG1, AC097641.2, VCF1, MTNAP1, CPSF4L, CDC42EP4, SDK2, LINC00469,
AC125421.2, TTYH2, MGC16275, KIF19, BTBD17, RNA5SP448, GPRC5C, CD300H, AC064805.1, RAB37, FDXR, FADS6, MRPL58, ENSG00000270993, NT5C, ENSG00000279035, NUP85, MRPS7, GGA3, ERLN, RECQL5, SAP30BP, AC087749.2, ITGB4, UNK,
MIR4738, UNC13D, TRIM47, TRIM65, AC087289.2, FBF1, CDK3, SRP68, FOXJ1, RNF157-AS1, RNU6-24P, SPHK1, AANAT, UBE2O, CYGB, AC015802.5, ST6GALNAC2, ST6GALNAC1, SEC14L1, AC111182.1, AC021683.5, LINC01987, TNRC6C, BIRC5, SCAT1,
TIMP2, LGALS3BP, C1QTNF1, ENGASE, AC233701.1, CBX8, AC100791.2, CBX4, LINC01979, AC116025.2, CCDC40, TBC1D16, ENSG00000279259, SLC26A11, SGSH, ENSG00000280248, ENDOV, RNF213-AS1, LOC124904076, AC127496.4, LMTK1, ENSG00000260005, TEPSIN, AC027601.4, ENSG00000185168,
ENSG00000263154, AC110285.5, ACTG1, ENSG00000289182, AC139149.1, FSCN2, FAAP100, HGS, ARL16, AC139530.1, ENSG00000262660, MRPL12, SLC25A10, ENSG00000262831, AC145207.2, ANAPC11, ALYREF, PCYT2, SIRT7, MAFG, PYCR1, NOTUM, LRRC45, CENPX, RAC3,
GPS1, RFNG, FASN, AC129510.2, SLC16A3, MIR6787, CSNK1D, ENSG00000287737, UTS2R, AC132938.2, HEXD, OGFOD3, CYBC1, AC132938.6, NARF, NARF-AS2, ENSG00000279744, AC124283.3, ENSG00000265136, MIR4525, RAB40B, ENSG00000289945, FN3KRP, FN3K, TBCD,
QTGAL, METRNL, ENSG00000288807, ENSG00000262352, MIR8078, ROCK1P1, USP14, CLUL1, YES1, AP000894.4, ENSG00000266575, AP000919.4, MYL12B, MYL12-AS1, AP002478.2, ZBTB14, EPB41L3, L3MBTL4, ENSG00000266441, RAB12, MTCL1, GACAT2, PPP4R1, RAB31, AP005271.1,
APCDD1, NAPG, ENSG00000264714, AP005120.1, MIR7153, CHMP1B, MPPE1, AP001269.4, IMPA2, ANKRD62, LOC100533852, ENSG00000267162, ENSG00000280302, RNU6-170P, PSMG2, SPIRE1, PTPN2, LDLRAD4, MC5R, ANKRD20A5P, CYP4F35P, AP006261.1, ENSG00000263748, GREB1L, GREB1L-DT,
SNRPD1, AC106037.3, AC091043.1, RNU6-702P, CABLES1, SLC35D4, RMC1, NPC1, LAMA3, AC023983.2, KCTD1, AQP4-AS1, PCAT18, AC090506.1, DSG1, DSG3, B4GALT6, AC017100.1, RN7SKP44, RNF138, ENSG00000265008, ENSG00000228835, NOL4, AC104985.1, AC104985.2,
DTNA, ENSG00000267583, INO80C, ENSG00000267140, ENSG00000289891, TPGS2, KIAA1328, LINC00907, ENSG00000267097, AC091151.5, ARK2C, AC018931.1, ENSG00000279354, PIAS2, KATNAL2, ENSG00000280212, IER3IP1, ENSG00000267228, ZBTB7C, RNA5SP456, ENSG00000278983, ENSG00000279629, ENSG00000267764, LIPG, MBD1,
CXXC1, SKA1, MAPK4, MRO, ME2, MEX3C, POLI, ENSG00000277324, CCDC68, TCF4, LOC105372126, ONECUT2, ATP8B1, MALT1, MALT1-AS1, ENSG00000266946, AC104365.3, ZNF532, SEC11C, LMAN1, CCBE1, PMAIP1, RNF152, AC027514.2, ZCCHC2,
KDSR, KDSR-DT, SERPINB7, HMSD, SERPINB8, LOC105372165, DSEL, DSEL-AS1, ENSG00000279221, LINC01910, TIMM21, FBXO15, ZNF407, ZNF407-AS1, PTGR3, AC103808.3, ZNF516-AS1, ENSG00000266256, MBP, AC018529.1, ATP9B, LOC124904332, CTDP1, CTDP1-DT, AC068473.5,
ADNP2, ENSG00000282508, CDC34, GZMM, POLRMT, FGF22, RNF126, AC004156.1, FSTL3, MISP, ELANE, ARID3A, AC005391.1, WDR18, GRIN3B, ENSG00000279753, GPX4, STK11, MIDN, FAM174C, PWWP3A, ENSG00000279488, ENSG00000248015, RPS15, C19orf25,
REEP6, PCSK4, ADAMTSL5, MEX3D, TCF3, AC005256.1, ABHD17A, CSNK1G2, MKNK2, DOT1L, AMH, MIR4321, PEAK3, LINGO3, SPPL2B, LSM7, TMPRSS9, TIMM13, LMNB2, RNU6-993P, AC092068.2, GNG7, ZNF554, ZNF555, ZNF57,
ENSG00000288906, TLE2, TLE5, RPL35P10, GNA15-DT, NCLN, CELF5, LOC105372244, NFIC, SMIM24, DOHH, TEKTIP1, HMG20B, TBXA2R, CACTIN-AS1, RAX2, ATCAY, ZBTB7A, MAP2K2, SIRT6, FSD1, AC007292.3, AC011498.3, PLIN5, TIPE1,
MYDGF, DPP9-AS1, FEM1A, AC005523.1, ENSG00000290068, PLIN3, UHRF1, KDM4B, PTPRS, TINCR, HSD11B1L, MICOS13, CATSPERD, LONP1, DUS3L, NRTN, FUT6, FUT3, NDUFA11, ENSG00000267740, CAPS, AC104532.2, ENSG00000284490, AC011471.2, CLPP,
AC011491.3, SLC25A23, DENND1C, VAV1, PEX11G, ENSG00000267952, ZNF358, CAMSAP3, TRAPPC5, AC010336.3, ENSG00000269153, LRRC8E, MAP2K7, AC010336.1, SNAPC2, CTXN1, ENSG00000269139, TIMM44, AC010336.8, ELAVL1, CERS4, AC022146.2, CD320, ENSG00000167774, RPS28,
NDUFA7, HNRNPM, ENSG00000279827, ZNF414, ADAMTS10, ZNF558, MBD3L1, AC008734.2, MUC16, ZNF317, ENSG00000283108, ZNF266, ENSG00000287275, ZNF426, ZNF426-DT, ENSG00000266950, FBXL12, UBL5, COL5A3, C3P1, SHFL, MRPL4, ICAM4, ICAM3, RAVER1,
AC114271.1, TYK2, PDE4A, CDKN2D, ILF3, ILF3-DT, DNM2, MIR638, MIR4748, C19orf38, CARM1, SPC24, ENSG00000267082, DOCK6, TSPAN16, PRKCSH, ODAD3, MIR7974, ZNF653, ENSG00000267477, ECSIT, ZNF627, ENSG00000289985, ZNF440, ZNF69,
ZNF700, ENSG00000267179, ZNF763, ZNF433-AS1, ENSG00000286098, ZNF844, ZNF20, ZNF563, ENSG00000196826, ZNF564, ZNF791, ZNF490, ENSG00000269242, MAN2B1, WDR83, DHPS, ENSG00000285589, FBXW9, TNPO2, MIR5684, RNASEH2A, RTBDN, MAST1, DNASE2, AC020934.2,
FARSA-AS1, FARSA, GADD45GIP1, DAND5, TRMT1, NACC1, IER2, MRI1, C19orf53, AC008686.1, ZSWIM4, MIR27A, MIR23A, MIR24-2, BRME1, CC2D1A, DCAF15, IL27RA, AC022098.2, PALM3, MISP3, MIR1199, PKN1, HACL2, ENSG00000268564,
BRD4, LOC124904643, AKAP8L, CYP4F8, AC093072.1, ENSG00000267594, UCA1, CLEC4OP, CYP4F2, CYP4F11, AC008764.5, MED26, ENSG00000141979, SIN3B, AC020908.3, USE1, NR2F6, BABAM1, ENSG00000269307, ANKLE1, BST2, BISPR, PGLS, PGLS-DT, NIBAN3,
RPL18A, ARRDC2, ENSG00000279172, IL12RB1, PIK3R2, ENSG00000268173, IFI30, MPV17L2, RAB3A, PDE4C, CIST1, JUND, MIR3188, ELL, FKBP8, CRLF1, TMEM59L, KLHL26, CRTC1, GDF1, CERS1, COPE, DDX49, HOMER3, SUGP2,
ARMC6, TMEM161A, ENSG00000213999, ENSG00000064489, RFXANK, BORCS8, SUGP1, MAU2, MIR640, ATP13A1, ZNF101, ZNF14, ZNF486, ZNF737, ZNF66, ZNF430, ZNF714, ZNF431, ZNF429, ZNF100, ZNF730, AC074135.1, ZNF724, ENSG00000269107, ENSG00000283201,
AC092329.4, ZNF254, AC092279.1, ENSG00000290593, C19orf12, ENSG00000289030, AC008798.2, URI1, AC008507.2, AC011518.1, ZNF507, CEP89, FAAP24, RHPN2, LRP3, AC008738.6, CEBPA, CEBPA-DT, AC008738.2, ENSG00000243864, GARRE1, AC010504.1, GPI, LOC124904695, ENSG00000268751,
ZNF302, ENSG00000279329, ZNF599, ENSG00000271109, ZNF30, ENSG00000270876, SCN1B, FXYD5, ENSG00000289845, FFAR3, DMKN, TMEM147, TMEM147-AS1, AD000090.1, HAUS5, HAUS5-DT, ZBTB32, KMT2B, U2AF1L4, ENSG00000188223, PSENEN, ENSG00000267120, HSPB6, PROSER3, ARHGAP33,
PRODH2, KIRREL2, APLP1, NFKBID, ALKBH6, ENSG00000248101, LOC101927572, POLR2I, ENSG00000279504, ZNF146, ZNF565, ZFP14, ZFP82, AC092295.1, ZNF260, ZNF529, ZNF529-AS1, ZNF461, ZNF567, ENSG00000225975, ZNF850, ZNF850-DT, ZNF829, ZNF568, ZNF420,
AC010632.1, LINC01535, ZNF781, SIPA1L3, WDR87, RN7SL663P, DPF1, YIF1B, KCNK6, CATSPERG, GGN, SPRED3, TSLIG3C, MAP4K1-AS1, MAP4K1, EIF3K, ACTN4, CAPN12, AC104534.1, CCER2, FBXO17, AC011455.6, AC010605.1, PAK4, ENSG00000269172,
ENSG00000268510, ENSG00000213926, LRFN1, ZFP36, RPS16, TIMM50, EID2B, AC011500.3, ENSG00000275395, ZNF780A, AC005614.1, ENSG00000269749, MAP3K10, CCNP, AKT2, PRX, NUMBL, ENSG00000268975, CYP2B6, CYP2S1, AXL, HNRNPUL1, TGFB1, TMEM91, EXOSC5,
BCKDHA, B3GNT8, DMAC2, ARHGEF1, ATP1A3, ENSG00000285505, GRIK5, POU2F2, ENSG00000254887, MIR4323, DEDD2, ZNF526, GSK3A, ENSG00000279539, TMEM145, CXCL17, AC005392.3, LYPD3, ETHE1, ZNF428, CADM4, ZNF283, ZNF155, ZNF222, ENSG00000267022,
ENSG00000267144, ZNF223, ZNF284, ZNF227, ZNF233, ENSG00000252200, CEACAM16-AS1, BCL3, ENSG00000236807, LOC124900431, CBLC, BCAM, NECTIN2, TOMM40, ENSG00000267282, CLASRP, GEMIN7, KLC3, ERCC2, FOSB, RTN2, PPM1N, VASP, OPA3, EML2-AS1,
ENSG00000279407, DMWD, FOXA3, CCDC61, IGFL2, LOC105372424, LOC93429, PRKD2, AC008635.1, STRN4, FKRP, AP2S1, ARHGAP35, TMEM160, C5AR2, KPTN, ENSG00000268061, RN7SL322P, BICRA, BICRA-AS2, NOP53, TPRX2, PLA2G4C-AS1, LIG1, CARD8,
CARD8-AS1, ODAD1, EMP3, KDELR1, GRWD1, LMTK3, SPHK2, AC022154.1, DBP, CA11, LOC105372432, PPP1R15A, BAX, FTL, GYS1, RUVBL2, LHB, ENSG00000269706, SNRNP70, LIN7B, PPFIA3, C19orf73, TRPM4, CD37, KASH5,
LOC101928295, ALDH16A1, FLT3LG, ENSG00000273189, RPL13A, RPS11, MIR150, FCGRT, PRRG2, NOSIP, PRR12, ADM5, CPT1C, LOC124904802, VRK3, ZNF473, MYH14, NR1H2, AC008655.2, GARIN5A, EMC10, ENSG00000289950, SHANK1, C19orf48P, TMEM277P,
KLK1, LOC105372441, KLKP1, KLK10, SIGLEC9, SIGLECL1, ENSG00000267905, VSIG10L, ETFB, AC008750.5, ENSG00000269403, NKG7, ENSG00000268957, ZNF577, ZNF649-AS1, ZNF613, ZNF615, PPP2R1A, ZNF836, ENSG00000267827, AC010320.1, ZNF766, ZNF480, AC010320.3, ZNF83,
ZNF320, ZNF888, ZNF816, ZNF816-ZNF321P, ERVV-2, ZNF160, ZNF761, TPM3P9, ENSG00000274892, ENSG00000238150, ENSG00000228323, PRKCG, NDUFA3, OSCAR, PRPF31, TFPT, CNOT3, LENG1, TMC4, TSEN34, LENG8, LENG8-AS1, LENG9, ENSG00000267265, RDH13,
EPS8L1, TNNI3, ENSG00000267110, SYT5, KMT5C, COX6B2, ENSG00000267706, TMEM238, UBE2S, ENSG00000279063, ZNF628, ENSG00000269859, SSC5D, ZNF524, FIZ1, ZNF784, EPN1, AC008735.2, AC010525.1, RFPL4AP1, ZNF444, ZNF667-AS1, ZNF667, PEG3, ZNF460,
ZNF460-AS1, ZNF543, ZNF17, ZNF419, ENSG00000268107, ZNF773, ZNF530, TPRG1LP1, ENSG00000268750, ZNF587B, ZNF587, ZNF606, ZNF606-AS1, ZSCAN18, ZNF329, LOC124904784, ZNF274, ZNF8-ERVK3-1, ZNF8-DT, ZNF8, A1BG, ENSG00000252211, RPS5, MIR4754, LINC02560,
ENSG00000232098, ZNF584, ZNF324, SLC27A5, RN7SL525P, UBE2M, ENSG00000267858, FAM110C, TMEM18, ENSG00000290112, ENSG00000288786, AC019118.2, TRAPPC12, ADI1, LOC124907725, ENSG00000229550, ENSG00000232044, PIK3CDP1, RNF144A, U91324.1, ENSG00000289191, MBOAT2, AC093904.1, ASAP2, ITGB1BP1,
IAH1, YWHAQ, LOC105373418, GRHL1, LOC105373422, KLF11, CYS1, ATP6V1C2, PDIA6, KCNF1, FLJ33534, CIMIP5, ROCK2, LINC00570, LOC105373429, E2F6, LOC100506405, LPIN1, TRIB2, AC009486.2, LRATD1, DDX1, MYCN, RN7SL104P, CYRIA,
RN7SKP168, SMC6, GEN1, RDH14, LINC01376, MIR4757, OSR1, MATN3, SDC1, RHOB, ENSG00000290108, HS1BP3-IT1, HS1BP3, GDF7, APOB, AC010872.2, ENSG00000228999, FKBP1B, CENPO, PTRHD1, DNMT3A, ENSG00000289567, ASXL2, HADHA, HADHB,
CIMIP2C, CIB4, SLC35F6, CENPA, DPYSL5, MAPRE3, AGBL5, CGREF1, ABHD1, SLC5A6, ATRAID, CAD, MPV17, KRTCAP3, FNDC4, CCDC121, GPN1, SUPT7L, SLC4A1AP, LINC01460, LOC105374378, BABAM2, RBKS, ENSG00000277035, FOSL2-AS1,
PLB1, AC074011.1, RNA5SP89, PPP1CB, SPDYA, AC097724.1, WDR43, CLIP4, ALK, LCLAT1, ENSG00000230118, GALNT14, EHD3, XDH, MEMO1, YIPF4, ENSG00000230046, TTC27, ENSG00000286415, CRIM1, CRIM1-DT, FEZ2, EIF2AK2, SULT6B1, CEBPZOS,
PRKD3-DT, CDC42EP3, PIRAT1, ENSG00000235848, CYP1B1, AC009229.2, RNU6-951P, GALM, SRSF7, GEMIN6, ARHGEF33, LOC375196, SOS1, MAP4K3, MAP4K3-DT, LINC01913, PKDCC, EML4, EML4-AS1, OXER1, AC010883.1, PLEKHH2, C1GALT1C1L, DYNC2LI1, LRPPRC,
ENSG00000288707, PPM1B, ENSG00000273106, ENSG00000285542, SIX2, AC093702.1, ENSG00000232696, EPAS1, TTC7A, MCFD2, ENSG00000273269, RN7SKP119, KCNK12, U6, MSH6, PPP1R21, ENSG00000272663, ERLEC1, ENSG00000115239, AC008280.3, ENSG00000289627, RNU6-433P, ENSG00000227799, RPS27A, CLHC1,
MTIF2, PRORSD1P, CFAP36, PPP4R3B, PPP4R3B-DT, FANCL, AC007250.1, ENSG00000233723, ENSG00000233891, AC007100.1, BCL11A, ENSG00000271707, REL, REL-DT, AHSA2P, USP34, USP34-DT, XPO1, CCT4, TMEM17, OTX1, LGALSL, ENSG00000223935, LINC01805, AFTPH,
ENSG00000260101, SERTAD2, LINC02245, SLC1A4, CEP68, RAB1A, ENSG00000172974, ACTR2, ENSG00000273763, AC012370.1, VTRNA2-2P, ENSG00000226819, AC007403.1, CNRIP1, PLEK, ENSG00000203395, LINC01888, LINC01890, GFPT1, AC092431.1, ANXA4, LINC01816, PCYOX1, TGFA, LINC01143,
ATP6V1B1-AS1, ANKRD53, MCEE, MPHOSPH10, ENSG00000289615, EXOC6B, EMX1, RAB11FIP5, AC010913.1, FBXO41, ENSG00000287250, DGUOK, AC073263.2, WDR54, ENSG00000159239, C2orf81, INO80B, INO80B-WBP1, MOGS, AC005041.5, MRPL53, LBX2, LBX2-AS1, PCGF1, TLX2,
HTRA2, DOK1, SEMA4F, LOC102724497, HK2, POLE4, TACR1, LOC124906195, MRPL19, AC068616.2, ENSG00000182814, ENSG00000276362, ENSG00000186854, TMSB10, KCMF1, ENSG00000290085, RETSAT, ELMOD3, CAPG, SH2D6, AC062037.3, PARTICL, RNF181, ENSG00000288858, USP39
